Organism: Mus musculus
Source: miEAA, miRTarBase mature

microRNAs (2):
- mmu-miR-292a-5p
- mmu-miR-290a-5p

microRNA set: Zfp706
